# determination of ventral identity

Organism: Canis lupus familiaris
Source: Gene Ontology annotations
Aspect: biological process
Evidence codes: IBA biological aspect of ancestor; IEA electronic annotation

The regionalization process that results in the determination of the identity of part of an organism or organ where those parts are of the type that occur in the ventral region. Identity is considered to be the aggregate of characteristics by which a structure is recognized.

Genes annotated directly (1):
- AIDA (axin interactor, dorsalization associated): involved in, IBA; IEA

Identifier: GO:0048264
Synonyms: determination of abaxial identity
Parent terms: is a dorsal/ventral pattern formation; part of determination of dorsal/ventral asymmetry
